Organism: Schizosaccharomyces pombe
Source: PomBase single-locus phenotype annotations

Genes whose perturbation gives this phenotype (2):
- cid14 (TRAMP complex poly(A) polymerase subunit Cid14): cid14delta (deletion, transcript expression level) PMID:28541282
- rrp6 (exosome 3'-5' exoribonuclease subunit Rrp6): rrp6delta (deletion, transcript expression level) PMID:23151475

Further genes annotated to more specific terms (22):
caf1, ccr4, clr1, clr2, clr3, csn1, csn2, cul4, dcr1, ddb1, eri1, exo2, lsd1, mit1, mlo3, raf1, raf2, rpt4, ssu72, swd22, swi6, taz1

Phenotype: increased siRNA level
A cell phenotype observed in the vegetative growth phase of the life cycle in which the amount of mature siRNA measured in a cell is higher than normal.
Identifier: FYPO:0004207
Synonyms: increased mature siRNA level; increased siRNA level during vegetative growth; increased siRNA transcript level; increased small interfering RNA level
Parent terms: is a increased ncRNA level during vegetative growth
Child terms with annotated genes: increased centromeric outer repeat transcript-derived siRNA level (15); increased subtelomeric transcript-derived siRNA level (7); increased silent mating-type cassette transcript-derived siRNA level (3)
